# PC(24:1(15Z)/22:6(4Z,7Z,10Z,13Z,16Z,19Z))

Organism: Homo sapiens
Source: Harmonizome dataset HMDB Metabolites of Enzymes
Set type: metabolite
Association: protein-metabolite associations by manual literature curation
Measurement: association by literature curation

Genes (77):
- CHPT1 (choline phosphotransferase 1)
- PLD2 (phospholipase D2)
- ATP8B4 (ATPase phospholipid transporting 8B4 (putative))
- PLA2G4D (phospholipase A2 group IVD)
- PITPNM3 (PITPNM family member 3)
- PITPNM1 (phosphatidylinositol transfer protein membrane associated 1)
- ATP8B2 (ATPase phospholipid transporting 8B2)
- PLB1 (phospholipase B1)
- ATP10D (ATPase phospholipid transporting 10D (putative))
- ATP11A (ATPase phospholipid transporting 11A)
- PITPNM2 (phosphatidylinositol transfer protein membrane associated 2)
- PLCD3 (phospholipase C delta 3)
- PLA2G4F (phospholipase A2 group IVF)
- ATP10B (ATPase phospholipid transporting 10B (putative))
- PLA2G1B (phospholipase A2 group IB)
- LCAT (lecithin-cholesterol acyltransferase)
- PLD6 (phospholipase D family member 6)
- PLSCR4 (phospholipid scramblase 4)
- LPCAT1 (lysophosphatidylcholine acyltransferase 1)
- PLD4 (phospholipase D family member 4)
- ATP10A (ATPase phospholipid transporting 10A (putative))
- ATP11C (ATPase phospholipid transporting 11C (ATP11C blood group))
- ABCB4 (ATP binding cassette subfamily B member 4)
- LPCAT2 (lysophosphatidylcholine acyltransferase 2)
- ATP8B3 (ATPase phospholipid transporting 8B3)
- PEBP1 (phosphatidylethanolamine binding protein 1)
- PLSCR5 (phospholipid scramblase family member 5)
- PITPNB (phosphatidylinositol transfer protein beta)
- PEMT (phosphatidylethanolamine N-methyltransferase)
- ARFGAP1 (ARF GTPase activating protein 1)
- LYPLA2 (lysophospholipase 2)
- LYPLA1 (lysophospholipase 1)
- PLA2G4C (phospholipase A2 group IVC)
- ATP11B (ATPase phospholipid transporting 11B (putative))
- APOA5 (apolipoprotein A5)
- SGMS2 (sphingomyelin synthase 2)
- PLD1 (phospholipase D1)
- PTDSS1 (phosphatidylserine synthase 1)
- PCYT1B (phosphate cytidylyltransferase 1B, choline)
- PCTP (phosphatidylcholine transfer protein)
- PLA2G3 (phospholipase A2 group III)
- LRAT (lecithin retinol acyltransferase)
- PLSCR3 (phospholipid scramblase 3)
- PLA2G2C (phospholipase A2 group IIC)
- CLC (Charcot-Leyden crystal galectin)
- PLA2G2F (phospholipase A2 group IIF)
- PCYT1A (phosphate cytidylyltransferase 1A, choline)
- SGMS1 (sphingomyelin synthase 1)
- PLSCR2 (phospholipid scramblase 2)
- ATP8B1 (ATPase phospholipid transporting 8B1)
- PLD3 (phospholipase D family member 3)
- PEBP4 (phosphatidylethanolamine binding protein 4)
- PLA2G2D (phospholipase A2 group IID)
- PLA2G10 (phospholipase A2 group X)
- PLA2G6 (phospholipase A2 group VI)
- PLA2G2E (phospholipase A2 group IIE)
- LPCAT3 (lysophosphatidylcholine acyltransferase 3)
- PITPNA (phosphatidylinositol transfer protein alpha)
- PLA2G4E (phospholipase A2 group IVE)
- PLA2G5 (phospholipase A2 group V)
- BDH1 (3-hydroxybutyrate dehydrogenase 1)
- PLA2G4A (phospholipase A2 group IVA)
- PLTP (phospholipid transfer protein)
- SCGB1A1 (secretoglobin family 1A member 1)
- ATP8A2 (ATPase phospholipid transporting 8A2)
- MOGAT2 (monoacylglycerol O-acyltransferase 2)
- PNPLA6 (patatin like domain 6, lysophospholipase)
- PLA2G2A (phospholipase A2 group IIA)
- PLSCR1 (phospholipid scramblase 1)
- PLA2G15 (phospholipase A2 group XV)
- CEPT1 (choline/ethanolamine phosphotransferase 1)
- ATP9A (ATPase phospholipid transporting 9A)
- PLA2G12B (phospholipase A2 group XIIB)
- CHKA (choline kinase alpha)
- ATP8A1 (ATPase phospholipid transporting 8A1)
- PLA2G12A (phospholipase A2 group XIIA)
- PLA2G4B (phospholipase A2 group IVB)

Link: http://www.hmdb.ca/metabolites/HMDB08814
